# bromochloroacetic acid

Organism: Homo sapiens
Source: Harmonizome dataset CTD Gene-Chemical Interactions
Set type: chemical
Association: gene-chemical associations by manual literature curation
Measurement: association by literature curation

A monocarboxylic acid that is acetic acid in which one of the methyl hydrogens is replaced by bromine while a second is replaced by chlorine. A low-melting (27.5-31.5degreeC), hygroscopic crystalline solid, it can be formed during the disinfection (by chlorination) of water that contains bromide ions and organic matter, so can occur in drinking water as a byproduct of the disinfection process. (Chemical Entities of Biological Interest Ontology, CHEBI_64206)

Genes (71):
TERT, NPPA, LAMC1, UTF1, POU5F1, CRIPTO, IFITM1, LAMB1, NANOG, LEFTY2, SYCP3, WT1, IFITM2, NODAL, MNX1, KRT1, TH, HBZ, NOG, KIT, TBXT, FLT1, ERAS, FGF5, GRB7,
LEFTY1, NEUROD1, MYF5, CRABP2, EEF1A1, LAMA1, CDX2, REST, FGF4, GAPDH, GBX2, GCM1, TAT, XIST, MYOD1, COL1A1, GFAP, GAL, LIFR, DNMT3B, EOMES, SFRP2, CD34, SOX2, COL2A1,
OLIG2, DDX4, TP53, ZFP42, IGFBP2, SOX17, SYP, FN1, NR5A2, GATA6, SEMA3A, GDF3, GABRB3, PODXL, ACTB, PAX6, IL6ST, FOXA2, SST, IAPP, AFP

Link: http://ctdbase.org/detail.go?type=chem&acc=C099813
